Phenotype: abnormal inhibitory learning
Species: Mus musculus
Database: Mouse Genome Informatics, Mammalian Phenotype annotations of single-gene genotypes
Description: anomaly in the process by which a subject learns to suppress a prior learned response
Identifier: MP:0020340
Synonyms: abnormal latent inhibition of learned behavior
Parent terms: is a abnormal learning/memory/conditioning

Genes whose perturbation gives this phenotype (8):
- Kcnab1 (potassium voltage-gated channel, shaker-related subfamily, beta member 1): Kcnab1<tm1Sva>/Kcnab1<tm1Sva> PMID:10454353
- Drd1 (dopamine receptor D1): Drd1<tm1Jcd>/Drd1<tm1Jcd> PMID:10585522
- Cntnap2 (contactin associated protein-like 2): Cntnap2<tm1Pele>/Cntnap2<tm1Pele> PMID:21962519
- Epha6 (Eph receptor A6): Epha6<tm1Lex>/Epha6<tm1Lex> PMID:18450376
- Slc17a7 (solute carrier family 17 (sodium-dependent inorganic phosphate cotransporter), member 7): Slc17a7<tm1Lex>/Slc17a7<+> PMID:19574394
- Tmem59 (transmembrane protein 59): Tmem59<tm1.1Tqw>/Tmem59<tm1.1Tqw> PMID:28058580
- Il6 (interleukin 6): Il6<tm1Kopf>/Il6<tm1Kopf> PMID:19378383
- Grm5 (glutamate receptor, metabotropic 5): Grm5<tm1.2Jixu>/Grm5<tm1.2Jixu> PMID:19321764
